Organism: Escherichia coli K-12
Source: Gene Ontology annotations
Aspect: molecular function
Evidence codes: IBA biological aspect of ancestor; IDA direct assay; IEA electronic annotation

Genes annotated directly (1):
- ribB: enables, IDA PMID:1597419; IEA; IBA

GO term: 3,4-dihydroxy-2-butanone-4-phosphate synthase activity
Catalysis of the reaction: D-ribulose 5-phosphate = (2S)-2-hydroxy-3-oxobutyl phosphate + formate + H+.
Identifier: GO:0008686
Parent terms: is a carbon-carbon lyase activity
